Elastic fiber
Homo sapiens, Enrichr library Jensen COMPARTMENTS

Set type: proteins located in a subcellular compartment
Resource: http://compartments.jensenlab.org/

Genes (171):
CCL2, LTBP4, ALG11, ELANE, FBN3, APOE, VCAN, STK10, ECM1, DAND5, MMP9, MSX2, IL5, AP1S2, SPHKAP, NID2, AOC2, CTSK, NALF2, APCS, CSF2, CCBE1, LEMD3, MMP14, FBLN5,
ATP6V0A2, LDLR, EDN1, GGCX, EFEMP2, H19, AAAS, MMP2, INS, TMTC1, LYZ, LUM, VEGFA, IFITM5, SDC1, ELN, ABCC6, TAFAZZIN, ENG, PI3, AOC3, IGF1, NOS3, SCGB3A1, SMOC2,
LOX, CLEC2A, MMP1, TGFB2, KIT, ALDH18A1, ADAMTS10, MME, CTSS, FBLN2, ELP4, SPP1, AHSG, IGSF3, NDUFA2, ACTB, EGF, TMEFF2, TIMP2, MFAP2, ALDH7A1, CD4, LOXL2, FMOD, EFEMP1,
SOX18, TAAR6, COL6A1, FYRD1, DOK7, IL13, SFTPC, ACE, MMP7, NID1, FLG, ALPL, ACOT8, SFTPD, LTBP1, LOXL1, SCN3B, GORAB, CD34, IL4, IDUA, SLC2A10, SERPINB1, HAAO, IL1B,
MFAP1, SMAD2, CCN2, TNFRSF11B, RUNX2, COL3A1, HSPG2, FBN2, PDPN, IBSP, VWF, CD55, TSSK1B, BMP1, CST2, HACL2, TIMP1, KANTR, FBLN1, TAC1, TNF, TNXB, MMP3, ARMCX2, TNC,
CXCL8, PHEX, THOP1, LOXL3, HBA1, DCN, CTSG, CTSA, FBN1, MFAP4, RHOJ, SPARC, MGP, BMP2, SERPINA1, IVD, MMP13, CLU, FGF2, SERPINA3, CELA1, ACAN, SLCO2A1, VTN, IL6,
MUC5AC, CD40LG, EFS, LGALS3, PROX1, LTBP2, SCPEP1, TGFB3, BGN, CREB3L2, TGFB1, MFAP5, ENPP1, TGFBR2, PTGER4, EMILIN1, CD8A, SRRT, LAX1, LOXL4, CD79A
